integrator complex
Drosophila melanogaster, Gene Ontology annotations

A protein complex that stably associates with the C-terminus of RNA polymerase II and mediates 3'-end processing of small nuclear RNAs generated by RNA polymerase II.

Identifier: GO:0032039
Parent terms: is a nuclear protein-containing complex
Aspect: cellular component
Evidence codes: IBA biological aspect of ancestor; IDA direct assay; IEA electronic annotation; ISS sequence or structural similarity

Genes annotated directly (15):
- IntS8 (Integrator 8): part of, IDA PMID:31530651; IDA PMID:39032490; IBA; ISS PMID:16239144
- CG5274 (uncharacterized protein): part of, IDA PMID:39032490; IBA
- defl (deflated): part of, IDA PMID:31530651; IDA PMID:39032490; IEA; IBA; 1 more
- IntS3 (Integrator 3): part of, IDA PMID:31530651; IDA PMID:39032490; ISS PMID:16239144
- IntS6 (Integrator 6): part of, IDA PMID:31530651; IDA PMID:39032490; IBA; ISS PMID:16239144
- IntS2 (Integrator 2): part of, IDA PMID:31530651; IDA PMID:39032490; IEA; IBA; 1 more
- omd (oocyte maintenance defects): part of, IDA PMID:31530651; IDA PMID:39032490; IEA; IBA; 1 more
- IntS14 (Integrator 14): part of, IDA PMID:23097424; IDA PMID:31530651; IDA PMID:39032490; IEA
- IntS12 (Integrator 12): part of, IDA PMID:31530651; IDA PMID:39032490; IBA; IEA; 1 more
- IntS10 (Integrator 10): part of, IDA PMID:31530651; IDA PMID:39032490; IEA; IBA; 1 more
- IntS1 (Integrator 1): part of, IDA PMID:31530651; IDA PMID:39032490; IEA; IBA; 1 more
- IntS11 (Integrator 11): part of, IDA PMID:31530651; IDA PMID:31809743; IDA PMID:36180473; IDA PMID:39032490; 1 more
- IntS4 (Integrator 4): part of, IDA PMID:31530651; IDA PMID:36180473; IDA PMID:39032490; IBA; 1 more
- asun (asunder): part of, IDA PMID:23097424; IDA PMID:31530651; IDA PMID:39032490; IBA
- IntS9 (Integrator 9): part of, IDA PMID:31530651; IDA PMID:31809743; IDA PMID:36180473; IDA PMID:39032490; 3 more
